Organism: Mus musculus (genes given as human orthologs)
Source: Harmonizome dataset Allen Brain Atlas Adult Mouse Brain Tissue Gene Expression Profiles
Set type: tissue
Association: gene-tissue associations by differential expression of gene across tissues
Measurement: gene expression by in situ hybridization

High expression (302):
SAP30L MRGPRF SLCO2B1 PIGZ GINS4 OR4C45 ZC3HC1 POPDC3 PHYKPL MRPL47 ARB2A BTBD2 SPDYA TGFB1I1 PFDN1 EPRS1 GPC2 PTCD2 IL4 BLMH UBR1 KIF12 CASP14 SPINK5 BCL6
SPSB2 LGALS1 CRYGB BCL2L13 NAP1L4 HTRA1 C1QL4 SRP54 SPR RFK PWWP3B CRBN ZNF605 IARS2 SARM1 PTGES3 TRIM42 SLC18A3 PRR14L PACRG KRT13 MRPL39 LSM4 CALCB RND3
RUBCN METAP1 ALKBH4 MPPE1 TUFM DIS3 PLXNA3 OR8D4 SRP19 TATDN1 BCKDK PELI3 SLBP KIF5B ACTR1A COQ7 TUBB4A HOXD9 PAPPA GZMH CAPN2 BRI3 FGF18 CLPB NUP54
ERAL1 EID3 APOBR ACTA1 SLC9A7 PMP22 MIEN1 UBE2F LRRC27 LRRC14 C1orf159 SLC5A7 SYNCRIP TMIGD1 TMEM86B MRPL20 MS4A5 GPHN TAS2R60 XK ITPR3 HSPB8 ORC5 P2RX5 HSPB2
MMP9 WDR7 COMMD9 SYNC HAO1 KLHDC7A TPD52L3 PEX16 ACADM AKTIP USP33 BSCL2 TMEM207 NAA10 NDUFB4 TNNI2 PLD2 FLNC WDR5B CHRNA1 BCL2 CAPZA1 P2RX6 SAR1B TMEM143
DDX52 PCSK7 UPK3BL1 CD55 ACAD11 BFAR PDGFD SEZ6L2 MECOM PPL PPP2R2B VDAC3 PUS7L EHHADH SENP5 CDKN2D SMU1 RHOV GPATCH11 PROSER1 POMT1 MPLKIP SIGMAR1 LGALS8 KCNJ1
QDPR ASIC5 ACTB IHH SURF2 ZNF638 PHYHIPL SAMD3 WNT4 MED30 DNAAF11 PRPH NSMAF EPHB2 ESYT1 ZCWPW1 LYSMD1 PLAU LRP12 ACBD3 PAFAH1B1 FKBP11 ADAM19 SIAE UFC1
MVK LIFR E2F6 BORA SVIP MARCHF5 TMEM147 UBE2V1 CYP7A1 ANO10 NFKBIB KCNJ14 SLC30A9 MCAM MMP13 ENTPD3 FKBP2 CDK2AP1 ADIPOR1 IL6ST GFUS GMPR MTRFR MRPL12 MRPL18
TMEM87A PPP2R2A PRXL2B CD151 ANXA2 SYT15 HMOX1 REL BCKDHB TYW1 TRIP4 NDUFB8 BCAS3 KCNK9 FCHSD2 HSPB1 INSC RAB13 PLP1 SIAH3 MUC6 PGLYRP2 RAB7B MUC5B LSM3
ADAM23 IFNGR1 MTAP LAYN CEP290 NOP9 FAM228B PRSS37 NDUFAB1 RAB2B GRIN3B CISD2 GLB1L EML4 WDR41 ZZEF1 GLRX PFKFB2 STAT3 RET SDF2 VWA5A MRPS22 ZDHHC12 P2RY2
KLRD1 GSTM3 ERCC5 KRT25 ASB14 CCDC186 TTI2 LCP1 SLC16A1 CHMP3 SKP2 NPAS3 PLCE1 SI AP3S1 SLC45A3 TLR8 PRDX1 LMTK1 RARS1 SLC35A3 UBE2R2 NGDN TTK SLA2
TMPRSS5 GRK4 TGM1 GLUL DMAP1 ACTC1 SNRPB2 ADAMTSL4 H1-3 SMG9 CA1 TTC9C CACYBP PPM1A BUD23 SPDL1 EIF6 TARS2 CNIH1 APLP1 TMEM102 ANKRD29 MRPS10 NMB CAPN1
NUBP1 DEPP1

Low expression (260):
VAX1, IL17RA, NEMP2, PLA2G3, OSGEP, PRSS33, PRSS45P, SYT5, KIF4A, GSC2, GPR3, CIMIP5, C3AR1, CATSPERG, GCM2, ZNF658, ALG3, ZPLD1, SLC6A16, NSL1, NSMCE4A, PRRC1, SSTR1, WDR38, IGSF6,
WFDC5, GRB7, AGMO, FANCB, TBC1D16, PCK2, HIPK4, MOV10, NMU, FXYD5, ZFP41, FBXO48, EGFR, PCK1, PKP4, SLC25A38, NLRP9, PKNOX2, PCDHGA6, CEP57L1, ADAMTS8, PNISR, CIMIP6, KDM6A, PCDHGB6,
UNK, TNFAIP2, NETO2, CCAR1, MMP14, OXGR1, SLC47A1, NECAP2, CHP2, B3GALT2, ZNF14, TMEM164, FRMD6, CD68, NCKAP1L, NDST1, PIBF1, APH1B, FOXS1, IFI44L, LYPLAL1, IYD, TIAM2, TBPL2, TRAF4,
PRG2, HIVEP2, MAP7D3, ANKRD60, SAFB, CAMK2A, THBS4, KRT15, RHBG, CCDC59, PTK2, GP9, C16orf96, GLCE, KIF16B, IL20RA, OSR2, COL22A1, LZIC, CXCR1, RIPOR2, SIPA1L1, PNLIPRP2, CCR6, HLTF,
RIC1, YDJC, ZNF292, SEC61A1, SDCCAG8, MPZL3, SH3BP2, PABPC4L, PCDHGA10, TKTL1, HIC1, XRN2, VPS13B, CPSF7, UBTF, ZNF865, PLCG1, BORCS7, STARD8, CLDN19, METTL22, FZD3, ARID5A, IGFBP1, ALAS2,
PRSS57, ACTL9, ZC3H6, CRNKL1, GPR161, CNTLN, TMEM91, RASD2, ALX3, RMDN2, SAXO1, SPMIP8, GPR15, SCN3A, EIF4EBP1, GAL3ST3, TREM1, ETV5, CFB, DRD1, SCP2D1, DLGAP1, ARHGEF39, MYO1H, UNC5C,
SPNS3, ADA, NAA35, RBFOX2, CPXM2, TULP3, TAF6, STEEP1, KCNF1, OSBPL11, TNRC6B, RREB1, SYT1, KCTD12, DCAF12L2, UCMA, GDF1, SLC26A3, TMEM52, GLDC, NOX4, FABP4, MMP25, DLG3, ZBTB44,
ZNF565, OR1L6, TNRC6C, NEMP1, BHLHE23, SNX15, FOXO1, IL5, SAP30BP, OR5I1, LOXL2, LOC152586, NEK8, ZIC1, FOXF2, LRRC38, RASAL3, RTP2, ATF5, SLC2A13, KIT, OTUB2, KCNU1, STUM, LRIT1,
SOX4, GPR20, SLCO1A2, TSNAX, FAM110D, SPINT1, TXN2, NPAS2, BHLHE40, SLC39A1, CCIN, RGS12, KANK3, ZSCAN5B, FOS, OR8I2, MTMR12, SPATA4, CNOT3, SYTL4, MARVELD1, AP5B1, TRPC7, TROAP, HPDL,
SCARF1, SMC4, AUTS2, PLK2, JAG1, SH2D4B, ZFP36L1, DIDO1, ARHGAP32, SLC52A2, GPR26, UBE2D1, ACKR2, LRRK2, PTPN2, FRMPD2, GRIK3, SAP18, DCLRE1C, GASK1B, URM1, CYRIA, LYPD5, PLA2G4F, CXCL14,
SLC26A1, PPP1R10, SLC60A1, CDH1, TMEM119, ST14, DPY19L3, ZMYM4, TMEM95, MARCHF4

Gene list: liminal part of the r5 alar plate
